Mucocutaneous Leishmaniasis
Homo sapiens, Harmonizome dataset DisGeNET Gene-Disease Associations

A leishmaniasis that involves a chronic inflammatory process involving the nasal, pharyngeal, and laryngeal mucosa, which can lead to extensive tissue destruction, caused by protozoan parasites belonging to the genus Leishmania. The infection is characterized by granulomatous lesion which can destroy upper respiratory tract mucosa. (Human Disease Ontology, DOID_9155)

Link: https://www.disgenet.org/browser/0/1/0/C1328252
Set type: disease
Association: gene-disease associations curated from genetic association studies
Measurement: genetic association by data aggregation from genome-wide association and other genetic association studies

Genes (36):
RBM45, HLA-B, CXCR1, IFNG, CXCR2, CXCL10, IL10, FST, CCR5, CTLA4, PRDX2, FH, TNF, G6PD, IL6, CLEC4D, AIM2, GZMA, HLA-A, CXCL8, IL4, LTA, LMLN, HLA-C, HSPA4,
HLA-DRB1, IL27, ANXA1, IL17D, MYDGF, MMP1, NLRP3, B3GAT1, CCL2, IL17A, FLI1
